primary ciliary dyskinesia 27
Mus musculus, Alliance of Genome Resources disease annotations

A primary ciliary dyskinesia that is characterized by autosomal recessive inheritance with neonatal respiratory distress, recurrent upper and lower airway disease, and bronchiectasis and has material basis in homozygous mutation in the CCDC65 gene on chromosome 12q13.

Identifier: DOID:0110611
Synonyms: CILD27; primary ciliary dyskinesia 27 without situs inversus
Parent terms: is a primary ciliary dyskinesia
Evidence codes: IEA electronic annotation

Associated genes (1):
- Drc2 (dynein regulatory complex subunit 2): implicated via orthology, IEA based on DRC2 (Hsa)
